Disease: hyperphosphatasia with impaired intellectual development syndrome 1
Species: Xenopus laevis
Database: Alliance of Genome Resources disease annotations
Description: A hyperphosphatasia with impaired intellectual development syndrome that has material basis in homozygous or compound heterozygous mutation in the PIGV gene on chromosome 1p36.
Identifier: DOID:0070433
Synonyms: GLYCOSYLPHOSPHATIDYLINOSITOL BIOSYNTHESIS DEFECT 2; GPIBD2; HPMRS1; HYPERPHOSPHATASIA WITH INTELLECTUAL DISABILITY SYNDROME 1; Hyperphosphatasia with Mental Retardation Syndrome 1; Mabry syndrome
Parent terms: is a hyperphosphatasia with impaired intellectual development syndrome; is a Hypertelorism; is a Glycosylphosphatidylinositol Deficiency
Evidence codes: IEA electronic annotation

Associated genes (1):
- pigv.S (phosphatidylinositol glycan anchor biosynthesis class V S homeolog): implicated via orthology, IEA based on PIGV (Hsa)
